HPO Gene-Disease Associations
Organism: Homo sapiens
Source: Harmonizome
Phenotype-causing gene mutations of human phenotypes from disease knowledgebases

FBN2, TBC1D7 (patellar subluxation; The kneecap normally is located within the groove termed trochlea on the distal femur and can slide up and down in it. Patellar subluxation refers to an unstable kneecap that does not slide centrally within its groove, i.e., a partial dislocation of the patella. (Human Phenotype Ontology, HP_0010499))
COL1A1, SH3PXD2B (cortical irregularity; An abnormal irregularity of cortical bone. (Human Phenotype Ontology, HP_0005731))
APOC3, CETP (hyperalphalipoproteinemia; An elevated concentration of high-density lipoprotein cholesterol (HDL) in the blood. (Human Phenotype Ontology, HP_0012184))
IDUA, LBR, PTDSS1 (diaphyseal thickening)
UGT1A1 (neonatal unconjugated hyperbilirubinemia)
RBM8A (cow milk allergy; Hypersensitivity in form of an adverse immune reaction against cow milk protein. (Human Phenotype Ontology, HP_0100327))
EBP, NSDHL (elevated 8-dehydrocholesterol)
PIK3R2, PTEN, SZT2, VPS13B (thick corpus callosum; Increased vertical dimension of the corpus callosum. This feature can be visualized by sagittal sections on magnetic resonance tomography imaging of the brain. (Human Phenotype Ontology, HP_0007074))
NLGN4X (inflexible adherence to routines or rituals)
DYM, ORC1 (flat glenoid fossa; Abnormally flat configuration of the glenoid fossa, also known as the glenoid cavity, which is the articular surface of the scapula that articulates with the head of the humerus. (Human Phenotype Ontology, HP_0000911))
MAPT, PSEN1 (inappropriate sexual behavior)
FLNA (frontal hirsutism; Excessive amount of hair growth on forehead. (Human Phenotype Ontology, HP_0011335))
ANO3, CP, FTL, PANK2, PARK7, TOR1A (blepharospasm; A focal dystonia that is characterized by the involuntary, forcible contraction of the muscles controlling eye blinks. (Human Disease Ontology, DOID_529))
PORCN (bifid ureter; Incomplete duplication of the ureter. (Human Phenotype Ontology, HP_0030037))
GALNS, GLB1 (constricted iliac wings)
NOTCH1, RAB7A, WNT10A (dystrophic toenail; Toenail changes apart from changes of the color of the toenail (nail dyschromia) that involve partial or complete disruption of the various keratinous layers of the nail plate. (Human Phenotype Ontology, HP_0001810))
ATRX (hemoglobin h; Hemoglobin H (HbH) contains four beta-globin chains. It is normally not present at all in blood, but may make up about 1-40 percent of all hemoglobin in HbH disease, a subform of alpha thalassemia. (Human Phenotype Ontology, HP_0011903))
B3GLCT, HYLS1, IGBP1, TECPR2, UBE2A, WNT7A (broad neck; Increased side-to-side width of the neck. (Human Phenotype Ontology, HP_0000475))
KCNJ2 (prominent frontal sinuses)
SLC9A6 (photosensitive tonic-clonic seizures; Generalized tonic-clonic seizures that are triggered by flashing or flickering light. (Human Phenotype Ontology, HP_0007207))
SNIP1 (broad jaw; Bigonial distance (lower facial width) more than 2 SD above the mean (objective); or an apparently increased width of the lower jaw (mandible) when viewed from the front (subjective). (Human Phenotype Ontology, HP_0012802))
RUNX2 (abnormality of the 2nd metacarpal; Any abnormality of the second metacarpal bone. (Human Phenotype Ontology, HP_0010010))
GNPTAB, MGAT2 (thoracolumbar kyphoscoliosis)
MEN1, PTEN (subcutaneous lipoma; The presence of subcutaneous lipoma. (Human Phenotype Ontology, HP_0001031))
D2HGDH, IGHMBP2, PLP1, SCN4A, SLC52A3 (inspiratory stridor; Inspiratory stridor is a high pitched sound upon inspiration that is generally related to laryngeal abnormalities. (Human Phenotype Ontology, HP_0005348))
ALDOB (transient aminoaciduria)
ANTXR2, DHCR24, SOS1, TSC1, TSC2 (gingival fibromatosis; The presence of fibrosis of the gingiva. (Human Phenotype Ontology, HP_0000169))
MTAP, PAX6 (presenile cataracts; Presenile cataract is a kind of cataract that occurs in early adulthood, that is, at an age that is younger than usual. (Human Phenotype Ontology, HP_0007819))
HCRT (hypnagogic hallucinations)
SDHB, SDHC, SDHD (headache (with pheochromocytoma))
